# primary endosperm nucleus

Organism: Arabidopsis thaliana
Source: Gene Ontology annotations
Aspect: cellular component
Evidence codes: IDA direct assay

Nucleus resulting from the fusion of the male gamete and two polar nuclei in the central cell of the embryo sac.

Genes annotated directly (1):
- PFS2 (Homeodomain-like superfamily protein): located in, IDA PMID:15659481

Identifier: GO:0048353
Parent terms: is a nucleus
